Organism: Gallus gallus
Source: Gene Ontology annotations
Aspect: biological process
Evidence codes: IEA electronic annotation

Genes annotated directly (2):
- NOD1 (nucleotide binding oligomerization domain containing 1): involved in, IEA
- CD74 (CD74 molecule): involved in, IEA

GO term: positive regulation of dendritic cell antigen processing and presentation
Any process that activates or increases the frequency, rate, or extent of dendritic cell antigen processing and presentation.
Identifier: GO:0002606
Synonyms: up regulation of dendritic cell antigen processing and presentation; up-regulation of dendritic cell antigen processing and presentation; upregulation of dendritic cell antigen processing and presentation
Parent terms: is a positive regulation of antigen processing and presentation; is a regulation of dendritic cell antigen processing and presentation
Regulates: positively regulates dendritic cell antigen processing and presentation
